Therapeutic Target Database, clinical trial target

Drugs by highest clinical status
Phase 2/3: AMO-02 (inhibitor)
Phase 2: Tideglusib (inhibitor); 9-ING-41; LY2090314 (modulator); Lithium
Phase 1/2: Neu-120 (modulator)
Patented: TDZD-8 (inhibitor); AR-A014418 (inhibitor); PMID26161698-Compound-18 (inhibitor); CHIR-99021 (inhibitor); KENPAULLONE (inhibitor)
Discontinued in Phase 1: AZD-1080 (modulator)
Terminated: SAN-61 (inhibitor); RO-320432 (inhibitor)
Investigative: 8-O-(4-chlorobenzenesulfonyl)manzamine F (inhibitor); N,8-diphenyl-9H-purin-6-amine (inhibitor); N-(8-(3-cyanophenyl)-9H-purin-6-yl)pentanamide (inhibitor); N-(6-(3-hydroxyphenyl)-1H-indazol-3-yl)butyramide (inhibitor); GSK-3beta inhibitor II (inhibitor); 3-phenyl-4-(phenylamino)-1H-pyrrole-2,5-dione (inhibitor); 8-O-(4-bromobenzenesulfonyl)manzamine F (inhibitor); I-5 (inhibitor); GSK-3beta inhibitor XI (inhibitor); Manzamine E (inhibitor); N-(6-(4-fluorophenyl)-1H-indazol-3-yl)butyramide (inhibitor); N-(6-(2-chlorophenyl)-1H-indazol-3-yl)butyramide (inhibitor); N-(6-bromo-1H-indazol-3-yl)butyramide (inhibitor); Manzamine Y (inhibitor); IM-12 (inhibitor); N-(6-phenethyl-1H-indazol-3-yl)butyramide (inhibitor); N-(6-benzyl-1H-indazol-3-yl)butyramide (inhibitor); (2'Z,3'E)-7-Azaindirubin-3'-oxime (inhibitor); N-(6-phenyl-1H-indazol-3-yl)butyramide (inhibitor); Neo-kauluamine (inhibitor); (E)-N-(6-(prop-1-enyl)-1H-indazol-3-yl)butyramide (inhibitor); 8-OH-MANZAMINE A (inhibitor); 6-deoxymanzamine X (inhibitor); N-(6-(4-aminophenyl)-1H-indazol-3-yl)butyramide (inhibitor); N-(6-(trifluoromethyl)-1H-indazol-3-yl)butyramide (inhibitor); PAULLONE (inhibitor); 12,13-DEHYDRO-8-O-ACETYLMANZAMINE A (inhibitor); N-(6-(pyridin-4-yl)-1H-indazol-3-yl)butyramide (inhibitor); 4-(5-bromo-1H-indol-3-yl)pyrimidin-2-amine (inhibitor); 9-N-METHYL-8-METHOXY-MANZAMINE A (inhibitor); N-(6-(furan-3-yl)-1H-indazol-3-yl)butyramide (inhibitor); N-(6-chloro-5-p-tolyl-1H-indazol-3-yl)butyramide (inhibitor); 12,13-DEHYDROMANZAMINE A (inhibitor); CT-98024 (inhibitor); N-(6-(pyridin-3-yl)-1H-indazol-3-yl)butyramide (inhibitor); N-(6-chloro-1H-indazol-3-yl)butyramide (inhibitor); 9-N-ETHYL-8-ETHOXY-MANZAMINE A (inhibitor); N-(6-(4-hydroxyphenyl)-1H-indazol-3-yl)butyramide (inhibitor); N-(6-(thiophen-3-yl)-1H-indazol-3-yl)butyramide (inhibitor); CP-70949 (inhibitor); 3-(6-(phenylamino)-9H-purin-8-yl)benzonitrile (inhibitor); DM-204; CHIR-98023 (inhibitor); 8-O-(4-toluenesulfonyl)manzamine A (inhibitor); N-(6-chloro-5-phenyl-1H-indazol-3-yl)butyramide (inhibitor); CHIR-98014 (inhibitor); alsterpaullone 2-cyanoethyl (inhibitor); indirubin deriv. 8a (inhibitor); LEUCETTAMINE B (inhibitor); SB-415286 (inhibitor); MANZAMINE A (inhibitor); PYRAZOLOPYRIDAZINE 1 (inhibitor); RGB-286147 (inhibitor); PYRAZOLOPYRIDAZINE 2 (inhibitor); K00244 (inhibitor); Quinoxaline1 (inhibitor); TWS-119 (inhibitor); AS-601245 (inhibitor); AZAKENPAULLONE (inhibitor); Thieno analogue of kenpaullone (inhibitor)
Investigative: L-779450 (inhibitor); NU-6102 (inhibitor); PF-228 (inhibitor); BX-912 (inhibitor); BX-795 (inhibitor); PMID19115845C89S (inhibitor); STAUROSPORINONE (inhibitor); Ro31-8220 (inhibitor); AMP-PNP (inhibitor); ELLAGIC ACID (inhibitor); CI-1040 (inhibitor); 4,5,6,7-tetrabromo-1H-benzo[d][1,2,3]triazole (inhibitor); 4-[(3,5-diamino-1H-pyrazol-4-yl)diazenyl]phenol (inhibitor); Bisindolylmaleimide-I (inhibitor)

Function: Requires primed phosphorylation of the majority of its substrates. In skeletal muscle, contributes to insulin regulation of glycogen synthesis by phosphorylating and inhibiting GYS1 activity and hence glycogen synthesis. May also mediate the development of insulin resistance by regulating activation of transcription factors. Regulates protein synthesis by controlling the activity of initiation factor 2B (EIF2BE/EIF2B5) in the same manner as glycogen synthase. In Wnt signaling, GSK3B forms a multimeric complex with APC, AXIN1 and CTNNB1/beta-catenin and phosphorylates the N-terminus of CTNNB1 leading to its degradation mediated by ubiquitin/proteasomes. Phosphorylates JUN at sites proximal to its DNA-binding domain, thereby reducing its affinity for DNA. Phosphorylates NFATC1/NFATC on conserved serine residues promoting NFATC1/NFATC nuclear export, shutting off NFATC1/NFATC gene regulation, and thereby opposing the action of calcineurin. Phosphorylates MAPT/TAU on 'Thr-548', decreasing significantly MAPT/TAU ability to bind and stabilize microtubules. MAPT/TAU is the principal component of neurofibrillary tangles in Alzheimer disease. Plays an important role in ERBB2-dependent stabilization of microtubules at the cell cortex. Phosphorylates MACF1, inhibiting its binding to microtubules which is critical for its role in bulge stem cell migration and skin wound repair. Probably regulates NF-kappa-B (NFKB1) at the transcriptional level and is required for the NF-kappa-B-mediated anti-apoptotic response to TNF-alpha (TNF/TNFA). Negatively regulates replication in pancreatic beta-cells, resulting in apoptosis, loss of beta-cells and diabetes. Through phosphorylation of the anti-apoptotic protein MCL1, may control cell apoptosis in response to growth factors deprivation. Phosphorylates MUC1 in breast cancer cells, decreasing the interaction of MUC1 with CTNNB1/beta-catenin. Is necessary for the establishment of neuronal polarity and axon outgrowth. Phosphorylates MARK2, leading to inhibit its activity. Phosphorylates SIK1 at 'Thr-182', leading to sustain its activity. Phosphorylates ZC3HAV1 which enhances its antiviral activity. Phosphorylates SNAI1, leading to its BTRC-triggered ubiquitination and proteasomal degradation. Phosphorylates SFPQ at 'Thr-687' upon T-cell activation. Phosphorylates NR1D1 st 'Ser-55' and 'Ser-59' and stabilizes it by protecting it from proteasomal degradation. Regulates the circadian clock via phosphorylation of the major clock components including ARNTL/BMAL1, CLOCK and PER2. Phosphorylates CLOCK AT 'Ser-427' and targets it for proteasomal degradation. Phosphorylates ARNTL/BMAL1 at 'Ser-17' and 'Ser-21' and primes it for ubiquitination and proteasomal degradation. Phosphorylates OGT at 'Ser-3' or 'Ser-4' which positively regulates its activity. Phosphorylates MYCN in neuroblastoma cells which may promote its degradation. Regulates the circadian rhythmicity of hippocampal long-term potentiation and ARNTL/BMLA1 and PER2 expression. Acts as a regulator of autophagy by mediating phosphorylation of KAT5/TIP60 under starvation conditions, leading to activate KAT5/TIP60 acetyltransferase activity and promote acetylation of key autophagy regulators, such as ULK1 and RUBCNL/Pacer. Constitutively active protein kinase that acts as a negative regulator in the hormonal control of glucose homeostasis, Wnt signaling and regulation of transcription factors and microtubules, by phosphorylating and inactivating glycogen synthase (GYS1 or GYS2), EIF2B, CTNNB1/beta-catenin, APC, AXIN1, DPYSL2/CRMP2, JUN, NFATC1/NFATC, MAPT/TAU and MACF1.
EC number: EC 2.7.11.26
Class: Kinase
Synonyms: Serine/threonine-protein kinase GSK3B; GSK-3 beta
Gene: GSK3B
Target: Glycogen synthase kinase-3 beta (GSK-3B)
